Relations of Homo sapiens CENPO in MSigDB transcription factor motif sets, through Pathway Commons

CENPO has its expression controlled by ELK1; NRF1.